# polymicrogyria

Organism: Rattus norvegicus
Source: Alliance of Genome Resources disease annotations
Evidence codes: IEA electronic annotation

A brain disease that is characterized by malformation of the developing brain characterized by abnormal cortical lamination and an unusual folding pattern of the cerebral cortex such that all or part of the brain surface is taken up by an excessive number of small folds (gyri).

Associated genes (11):
- Tuba1a-ps1 (tubulin, alpha 1A, pseudogene 1): implicated via orthology, IEA based on TUB1 (Sce)
- Tubal3 (tubulin, alpha-like 3): implicated via orthology, IEA based on TUB1 (Sce)
- Tuba8 (tubulin, alpha 8): implicated via orthology, IEA based on TUB1 (Sce)
- Tuba3a (tubulin, alpha 3A): implicated via orthology, IEA based on TUB1 (Sce)
- Wdr62 (WD repeat domain 62): implicated via orthology, IEA based on WDR62 (Hsa)
- Tuba3b (tubulin, alpha 3B): implicated via orthology, IEA based on TUB1 (Sce)
- Tuba1b (tubulin, alpha 1B): implicated via orthology, IEA based on TUB1 (Sce)
- Tuba4a (tubulin, alpha 4A): implicated via orthology, IEA based on TUB1 (Sce)
- Tuba1c (tubulin, alpha 1C): implicated via orthology, IEA based on TUB1 (Sce)
- Dync1h1 (dynein cytoplasmic 1 heavy chain 1): implicated via orthology, IEA based on DYN1 (Sce)
- Tuba1a (tubulin, alpha 1A): implicated via orthology, IEA based on TUB1 (Sce)

Further genes annotated to more specific terms (2):
Fig4, Adgrg1

Identifier: DOID:0080918
Synonyms: Cerebral Micropolygyria; Cerebral Micropolygyrias; Cerebral Polymicrogyria; Cerebral Polymicrogyrias; Micropolygyria; Micropolygyrias
Parent terms: is a Malformations of Cortical Development, Group III
Child terms with annotated genes: complex cortical dysplasia with other brain malformations 14A (1); bilateral parasagittal parieto-occipital polymicrogyria (1); complex cortical dysplasia with other brain malformations 14B (1)
